# SA1 27219007 Chip-Seq ERYTHROID Human

Organism: Homo sapiens
Source: Enrichr library ChEA 2022
Set type: target genes near binding peaks of a transcription factor in ChIP experiments
Resource: https://maayanlab.cloud/chea3/

Genes (1646):
A2ML1 ABCA7 ABCB9 ABTB2 ACADS ACADVL ACAP1 ACAP3 ACBD5 ACBD7 ACKR5 ACOT2 ACOT4 ACSBG1 ACTR6 ACVRL1 ADAM12 ADAM17 ADAM8 ADAMTS10 ADAMTS9 ADAMTSL4 ADAR ADCY6 ADCY7
ADM ADORA2B ADRA2A AFAP1L2 AGBL5 AGL AGPAT1 AGRN AHCTF1 AHCYL1 AHDC1 AHNAK AHNAK2 AHSP AIDA AJAP1 AK2 AKAP1 AKAP8 AKIRIN1 AKR1A1 AKR7A2 ALDH3B1 ALDH4A1 ALDH9A1
ALDOA ALG6 ALKBH2 ALOX12B ALPL ALX1 ALX3 AMHR2 AMIGO1 AMT ANAPC7 ANGEL2 ANKRD13C ANKRD16 ANKRD36B ANKRD44 ANO9 ANP32E ANTXRL ANXA11 APEH APLP1 APOA5 APOBEC4 APOC3
APOLD1 AQP11 ARAP1 ARF1 ARG2 ARHGAP21 ARHGAP27 ARHGAP29 ARHGAP30 ARHGAP4 ARHGAP9 ARHGEF11 ARHGEF12 ARHGEF16 ARHGEF17 ARHGEF2 ARID1A ARID5A ARID5B ARL15 ARPC5 ARTN AS3MT ASAP3 ASCL1
ASCL2 ASCL4 ASPNAT ATAD3A ATAD3B ATG2A ATOH8 ATP13A2 ATP1A2 ATP1A4 ATP2A1 ATP2B4 ATP6V0A2 ATP8B3 AURKAIP1 AVIL AVPI1 AVPR1A AXIN1 B3GALT6 B4GALT3 BAIAP3 BARHL2 BATF3 BAZ1A
BAZ2A BCAR1 BCAR3 BCKDK BCL11A BCL11B BCL2L1 BDH2 BDKRB2 BDNF BEST1 BEST4 BGLAP BHLHE41 BICD1 BID BMP8A BPI BRD1 BRF2 BRSK2 BSDC1 BTBD8 BTG2 C1QC
C2CD4A C2CD4C CA14 CABLES1 CACNA1C CACNA1E CACNB3 CACYBP CADM1 CALCB CALHM1 CALHM2 CALM1 CAMK2G CAMK2N1 CAMTA1 CAND1 CAPN9 CAPNS1 CAPZB CASP10 CASP9 CATSPER4 CBX6 CCDC137
CCDC17 CCDC24 CCDC28B CCDC33 CCDC57 CCDC80 CCDC83 CCDC86 CCDC97 CCL16 CCL22 CCL25 CCL27 CCND1 CCND2 CCR5 CCT3 CD151 CD164L2 CD19 CD1D CD207 CD2BP2 CD34 CD5
CD58 CD6 CD8A CD96 CDC14A CDC20 CDC42 CDC42EP1 CDC50B CDC7 CDCP2 CDH3 CDK11A CDK18 CDK4 CDK5RAP1 CDKL1 CDKN2C CELA3B CELF2 CELSR2 CENPV CEP72 CES3 CFD
CFL1 CFLAR CH25H CHCHD5 CHD1L CHD7 CHEK1 CHID1 CHMP4A CHRM1 CHRNA10 CHRNB2 CHST11 CHST13 CHST2 CIB1 CIB3 CIC CIDEA CIMAP1C CIMIP2B CIRBP CISD3 CKM CKS1B
CLDN19 CLDN7 CLDND2 CLEC11A CLIC3 CLIC6 CLNS1A CLSTN1 CMKLR1 CMPK1 CMTM3 CNFN CNIH3 CNIH4 CNKSR1 CNN3 CNNM4 CNPY2 COIL COL11A1 COL16A1 COL1A1 COL20A1 COL24A1 COL8A2
COL9A2 COMTD1 CORO6 COX15 COX6A1 COXFA4L2 CPLX1 CPNE7 CPNE8 CPT1A CPT2 CPXM2 CPZ CRABP2 CRCP CREB3L1 CREBBP CREG1 CREM CRHBP CRHR1 CRIP1 CRISPLD2 CROCC CRP
CRTAC1 CRTC2 CRY2 CRYAA CSF1 CSF3R CSK CSTL1 CTBP2 CTDSP1 CTDSPL CTNNBIP1 CTRC CTSD CTSF CUX1 CUZD1 CX3CR1 CXCL12 CXCR1 CYB5R1 CYP17A1 CYP26A1 CYP26B1 CYP26C1
CYP27B1 CYP4A22 CYP4X1 DALRD3 DARS2 DAZAP2 DCTN1 DCTN2 DCTN6 DDAH1 DDI2 DDIT3 DDIT4 DDN DDOST DDX20 DDX21 DDX23 DDX51 DDX55 DEDD DEFB112 DEGS1 DEGS2 DENND4A
DENND4B DFFA DFFB DGKZ DHRS3 DHTKD1 DIABLO DIO1 DIO2 DIO3 DKK3 DLAT DLG4 DLK2 DMAP1 DNA2 DNAJB12 DNAJB2 DNAJC16 DNAJC4 DNAJC6 DNM3 DOC2A DPAGT1 DPF3
DPP3 DPT DPYSL4 DRAM2 DRC12 DRC8 DSCAML1 DUSP12 DUSP16 DUSP28 DUSP5 DUSP7 DVL1 DVL2 DYNLL2 DYRK1B DYRK2 DYRK3 E2F2 E2F8 ECHDC2 ECSIT EDARADD EDN2 EEF1G
EEF2 EEIG2 EFCAB3 EFHB EFHD2 EFNA3 EFNA4 EFNA5 EFNB2 EGFL8 EGR2 EGR4 EIF1AD EIF3A ELAVL3 ELF5 ELK4 ELMO3 ELN ELOVL1 EMILIN3 EML6 ENAH ENGASE ENO1
ENO2 ENSA EPB41 EPB41L1 EPHA10 EPHA2 EPHB4 EPN3 EPS8L3 ERAL1 ERCC2 ERI3 ERRFI1 ESPN ESPNL ESRRA ESYT1 ETV3 ETV3L EXOC8 EXOG EXOSC10 EXOSC6 EXT2 F10
F2RL3 FABP3 FADS3 FAM131C FAM167B FAM170B FAM181B FAM53B FAM78B FAM89B FANCF FASN FATE1 FBF1 FBXL15 FBXL19 FBXO28 FBXO42 FBXO44 FBXO6 FDPS FDXR FER1L5 FERMT3 FFAR1
FGF11 FGFBP3 FGR FH FHL3 FIGNL2 FITM1 FKBP2 FLRT2 FMN2 FMNL1 FNBP1L FNDC5 FOS FOSL2 FOXA1 FOXB1 FOXD2 FOXF1 FOXL1 FPGS FRAT1 FSCN1 FSTL3 FUBP1
FUCA1 FURIN FUT7 FXYD4 FXYD6 FZD5 FZD7 GAB4 GABBR2 GABPB2 GAD2 GADD45A GAL3ST4 GALE GALR3 GANAB GATAD2B GBP5 GCAT GCLM GDPD5 GFI1 GGA1 GH1 GINS2
GIPC1 GJA1 GJB6 GJD3 GLI1 GLTP GLUL GMPPB GNAI2 GNAI3 GNB1 GNB2 GNB3 GNG12 GNG4 GNL2 GNPTG GOLT1A GPATCH4 GPHN GPI GPR137 GPR153 GPR157 GPR161
GPR179 GPR3 GPR88 GPRC5A GPRC5C GPX4 GPX7 GRIK3 GRK5 GRM5 GSPT1 GSTM3 GSTP1 GTPBP3 GTSE1 GUCY1A2 GUK1 GYPE GYS1 GZMM H6PD HAO2 HAPLN3 HARBI1 HAX1
HBA1 HCFC1R1 HCN2 HCRT HCRTR1 HDAC1 HDAC4 HDDC3 HECTD3 HEPN1 HES1 HES2 HES3 HES4 HES5 HEYL HFM1 HHEX HK2 HMG20B HMGN2 HNF1B HNF4A HNRNPUL1 HOOK1
HOXB6 HOXB8 HOXC4 HOXD12 HOXD13 HOXD9 HP1BP3 HPCAL4 HPDL HPN HPX HRK HS3ST2 HS3ST3B1 HS6ST1 HSD17B1 HSPA6 HSPB1 HSPG2 HTR3A HTRA1 HYAL2 HYLS1 ICMT IDH3B
IER5 IFFO1 IFFO2 IFI27 IFIT5 IFITM1 IFITM5 IFT38 IFT54 IGF1R IGF2 IGFBP4 IGSF10 IGSF9 IKBIP IKBKE IL11 IL12RB2 IL13 IL15RA IL17REL IL18BP IL19 IL20 IL27
IL2RB IL4R ILF2 ILF3 ING1 INO80D INPP5A INPP5B INPP5F INPPL1 INSM2 IP6K1 IPO13 IQCC IQSEC1 IREB2 IRF2BP1 IRF7 IRS2 IRX6 ISG15 ISG20L2 ISM2 ITFG2 ITGA11
ITGB7 ITGBL1 ITPK1 ITPKB JAG1 JTB JUND KANK4 KAT2A KAT5 KBTBD13 KBTBD6 KCNA2 KCNA3 KCNAB2 KCNAB3 KCNC2 KCNC4 KCND3 KCNJ10 KCNJ11 KCNJ12 KCNK13 KCNK15 KCNK6
KCNK7 KCNN1 KCNN3 KCNQ4 KCTD1 KCTD11 KCTD15 KDM1A KDM2B KDM4A KHDRBS1 KHK KHNYN KIAA0040 KIAA0319L KIAA0513 KIAA2013 KIF14 KIF1B KIF26B KIF5B KISS1 KLF1 KLF12 KLF6
KLHL15 KLHL17 KLHL20 KLHL21 KLHL23 KLK8 KNCN KPNA6 KPNA7 KREMEN2 KRT5 KRTAP10-11 KRTAP26-1 KRTAP5-5 KSR2 KTI12 L1TD1 LAMB3 LAMC1 LARP4B LASP1 LATS2 LAX1 LBR LCE2D
LCE3D LCOR LCP1 LDB1 LDHA LDLR LDLRAP1 LGALS7 LGMN LGR4 LGR6 LGTN LHB LHX4 LIF LIM2 LIMD1 LIME1 LIN28A LIN7A LINGO4 LMBR1L LMF2 LMNA LMNB2
LMOD1 LMTK1 LOXL1 LPIN1 LPIN2 LRCH1 LRIG3 LRP1 LRP2 LRP4 LRP8 LRRC34 LRRC41 LRRC47 LRRC8D LRRIQ3 LRRK1 LRRN4CL LSM10 LSM12 LSR LYL1 LYPD3 LZTS2 MAN1A2
MAN1C1 MAN2A2 MANEAL MAP1A MAP1LC3C MAP3K6 MAP4K2 MAPK3 MAPKBP1 MARCKSL1 MARK1 MARK2 MARVELD1 MATK MATN1 MBD1 MBD3 MBD6 MC5R MCF2L MCHR1 MCL1 MCOLN2 MCOLN3 MCRS1
MDK MECOM MEGF11 MEIG1 MEX3B MFF MFN2 MGA MIB2 MIDN MIER1 MIF4GD MIIP MIPEP MKNK2 MLST8 MMD2 MMEL1 MMP17 MMP2 MMP21 MMP28 MOGAT2 MORN1 MORN3
MOV10 MPG MPL MPND MPP2 MPV17L2 MRGPRF MRGPRG MRGPRX4 MRPL20 MRPL24 MRPL28 MRPS15 MRTO4 MS4A6A MSL2 MSMB MT3 MTF1 MTHFR MTOR MUC1 MUC5B MUTYH MXI1
MYADM MYB MYBPH MYEOV MYL6B MYO15A MYO15B MYO1A MYO1F MYOC MYOG MYOM3 NAALADL1 NACA NADK NBEAL2 NBL1 NBPF1 NBPF15 NBPF3 NCAN NDN NDST1 NDST2 NDUFA11
NDUFA8 NDUFB7 NDUFC2 NECAP2 NEFH NEGR1 NEIL1 NES NETO2 NEXN NFATC3 NFATC4 NFIA NFKBIA NFKBID NHERF2 NHERF4 NHLH2 NIPAL3 NIT1 NKAIN1 NKX1-2 NKX2-3 NKX6-3 NLE1
NLRC5 NLRP6 NMB NME3 NME4 NMNAT1 NMNAT2 NMRAL1 NNMT NOB1 NOC2L NOL9 NOVA2 NOX5 NPAS4 NPHP4 NPHS2 NPPA NR1H3 NR2F6 NR4A1 NSMCE4A NSUN4 NT5C1A NT5M
NTN1 NTN3 NTN4 NTRK1 NUDC NUDT16L1 NUDT17 NUDT22 NXF1 NXPH4 OAZ1 OCLN OGDHL OLFM2 OLFML3 OLIG2 OMP OR10Z1 OR11L1 OR2AT4 OR2C1 OR51E1 OR9I1 OSBPL1A OSBPL2
OSBPL8 OSGIN1 OTUB1 OTUB2 OTUD3 OTUD5 OTUD7B OXT P2RX3 P2RY2 P4HA1 PABPC3 PABPC4 PABPN1 PABPN1L PACS1 PAFAH1B1 PAFAH2 PANK4 PANX1 PAOX PARD6A PARK7 PARL PATZ1
PAWR PAX2 PAX6 PAX9 PBXIP1 PCBD1 PCDH10 PCDHA7 PCDHGA11 PCP4 PCSK6 PCYT2 PDE4C PDIK1L PDXP PDZD8 PDZK1IP1 PECAM1 PELO PER1 PER3 PEX10 PEX14 PEX26 PFKFB3
PGAM5 PGBD5 PGD PGLYRP3 PGM1 PGPEP1 PHF12 PHF13 PHF2 PHF23 PHLDA1 PHLDB1 PHOX2A PI4KB PIF1 PIGM PIGZ PIK3AP1 PIK3CD PIK3R1 PIM1 PINK1 PIP5K1A PIP5KL1 PITPNM1
PKNOX2 PKP3 PLA2G1B PLD5 PLEKHG2 PLEKHG4B PLEKHG5 PLEKHH3 PLEKHM2 PLEKHN1 PLEKHO1 PLIN4 PLK3 PLXDC2 PLXNA2 PM20D1 PMVK PNLDC1 PNPLA2 PNPLA6 POGZ POLD3 POLD4 POLR2E POLR2J2
POP7 POU3F1 PPA1 PPA2 PPIF PPIH PPM1J PPM1L PPOX PPP1R15B PPP1R8 PPP3CB PPY PRAME PRAMEF2 PRCC PRDM15 PRDM16 PRDX1 PRF1 PRKAG1 PRKAR2A PRKG1 PRLHR PRMT5
PRMT6 PROM1 PRPF19 PRPH PRR14 PRR19 PRR22 PRR7 PRSS53 PRSS8 PRTFDC1 PSG3 PSG4 PSG9 PSMB5 PSMC1 PSMD3 PSRC1 PTCH2 PTDSS2 PTER PTGER3 PTGES PTGFR PTGR1
PTHLH PTP4A1 PTP4A2 PTPN2 PTPRA PTPRCAP PTPRF PTPRT PTPRU PUM1 PYCARD PYCR1 PYCR2 PYGO2 PYROXD2 QSOX1 RAB1B RAB3IP RAB42 RAB8A RABAC1 RAD9A RAE1 RAG1 RAP1GAP
RAP1GAP2 RAPGEFL1 RARA RARG RASA3 RASGEF1A RASGEF1B RASGRF1 RASGRP2 RASSF10 RAVER2 RBBP4 RBM14 RBM38 RBM44 RBMXL1 RBMXL2 RBPMS2 RCC1 RCC2 RCCD1 RCOR3 RCSD1 RDH16 RDX
REEP3 REM2 RER1 RERE RET RFPL4A RFX5 RGS16 RHOD RHOG RHOU RILP RIMKLA RIMS3 RIMS4 RIN1 RIT1 RLF RNASEL RNF126 RNF151 RNF166 RNF186 RNF187 RNF19B
RNF207 RNH1 RNPEP RNPEPL1 RNPS1 RPA2 RPAIN RPL11 RPL22 RPL27A RPL28 RPLP2 RPS27 RPS29 RPS6KA1 RPS6KL1 RPS8 RRAGC RRP12 RSBN1 RSPO1 RSPO3 RTBDN RTN1 RTN4RL2
RTP3 RUMY1 RUMY2 RUMY4 RUNX1 RUNX3 RWDD3 RXFP4 S100A1 S100A14 S100A16 S100A2 S100A3 S100A4 S100A6 S100A9 S100PBP S100Z S1PR2 S1PR4 SAC3D1 SACK1G SALL3 SALL4 SAMD13
SART3 SAT2 SBF1 SCAMP3 SCARB1 SCGB2A1 SCMH1 SCNN1D SCRT1 SDC2 SDC3 SDF2L1 SDF4 SDHB SDHC SEC14L2 SELPLG SEMA3G SEMA4B SEMA6A SEMA6B SEMA6C SEMA7A SERHL2 SERPINA1
SERPINE3 SESN1 SESN2 SETBP1 SETDB1 SF3A3 SFMBT2 SFN SFPQ SFRP5 SFTPA1 SFTPA2 SFXN3 SFXN4 SH2D4B SH2D5 SH3BGRL3 SH3GL3 SH3GLB1 SHF SIDT1 SIGIRR SIGLEC1 SIK3 SIKE1
SIPA1 SIRAL2 SIVA1 SKI SLC11A2 SLC12A4 SLC15A3 SLC16A8 SLC17A9 SLC18A3 SLC22A11 SLC23A3 SLC24A1 SLC25A22 SLC25A28 SLC25A33 SLC25A34 SLC25A44 SLC25A45 SLC26A5 SLC27A3 SLC27A5 SLC29A2 SLC2A1 SLC2A3
SLC35D1 SLC39A10 SLC41A1 SLC43A1 SLC47A2 SLC4A1 SLC4A11 SLC6A5 SLC6A9 SLC75A1 SLC9A1 SLCO2B1 SLFN12L SLFNL1 SLIT3 SLITRK5 SMARCD2 SMG7 SMTN SNAP47 SNAPC2 SNCG SNRPG SNUPN SNX19
SNX32 SNX33 SORCS3 SORD SOST SP1 SP5 SP9 SPACA3 SPATS2L SPEN SPHK1 SPINT1 SPN SPOCD1 SPOCK2 SPPL2B SPRED1 SPRN SPRY2 SPRYD4 SPSB1 SPSB3 SRC SRGAP1
SRM SRRM1 SRRM5 SSBP3 SSU72 ST3GAL3 ST3GAL5 STIL STIP1 STK32C STK40 STMN1 STUB1 STX12 STX3 STXBP2 STXBP3 STYK1 SUSD2 SYCP2 SYNC SYNPO2L SYT12 SYT15 SYT17
SYT6 SYT8 SYVN1 TACR2 TACSTD2 TADA1 TAF6L TAGLN TAL1 TARDBP TARS2 TBC1D10C TBC1D12 TBC1D3F TBC1D8 TBCE TBL3 TBPL2 TBX10 TBX18 TBX4 TBXAS1 TCAP TCEA3 TCF3
TCIRG1 TCTN3 TDRD12 TEKT2 TELO2 TESK2 TFAP2A TFAP2C TFAP2E TFF2 TGFB1I1 TGFB2 TGM1 TGM5 THAP3 THBS3 THEM4 THEM5 THRAP3 TIAL1 TIMCC TIMP2 TIPE2 TLE4 TLR9
TLX2 TM9SF3 TMC8 TMCC2 TMCO4 TMED6 TMEM109 TMEM114 TMEM116 TMEM119 TMEM121 TMEM123 TMEM132A TMEM14C TMEM161A TMEM167B TMEM171 TMEM183A TMEM200B TMEM201 TMEM222 TMEM278 TMEM39B TMEM50A TMEM51
TMEM52 TMEM63A TMEM82 TMEM86B TMEM9 TMPRSS9 TMTC1 TMTC2 TNFRSF13B TNFRSF14 TNFRSF1B TNFRSF25 TNFRSF4 TNFRSF6B TNFRSF8 TNNC2 TNNT3 TNPO2 TNS4 TOMM40 TP53AIP1 TPCN2 TPI1 TPM3 TPM4
TPO TPP1 TPRG1L TPRKB TRAF5 TRAPPC4 TRIL TRIM17 TRIM33 TRIM45 TRIM46 TRIM66 TRIM67 TRIM69 TRIM8 TRIP6 TRMT112 TRNAU1AP TRNP1 TSC22D1 TSC22D3 TSHZ1 TSKU TSPAN1 TSPAN32
TSPAN4 TSSC4 TTC4 TTLL12 TTYH1 TUBA1B TUBB3 TUFT1 TULP3 TXLNA TYSND1 UBC UBE2J2 UBE2Q1 UBE2T UBE4B UBIAD1 UBXN11 UCHL1 UCK2 UGGT1 UGT1A5 ULK1 UNK UROD
USP1 USP12 USP21 USP40 USP42 USP9X VAMP3 VANGL2 VCAN VEGFB VIM VPS37B VSIG8 VTN VWA1 VWCE WAC WASF2 WBP4 WDR18 WDR74 WDTC1 WNT10B WNT11 WNT3A
WNT4 WNT8A WRNIP1 WT1 WWC1 XIRP1 XPOT XYLT1 YEATS2 YIF1A YIPF1 YJEFN3 YPEL2 YPEL3 YRDC ZBTB17 ZBTB37 ZBTB40 ZBTB41 ZBTB47 ZBTB48 ZBTB7B ZC3H10 ZC3H12A ZCCHC17
ZDHHC18 ZDHHC22 ZFYVE9 ZHX2 ZIC2 ZIC5 ZMIZ2 ZMYND11 ZMYND15 ZNF181 ZNF236 ZNF25 ZNF281 ZNF326 ZNF362 ZNF385A ZNF408 ZNF444 ZNF500 ZNF502 ZNF518A ZNF593 ZNF598 ZNF644 ZNF646
ZNF665 ZNF691 ZNF696 ZNF697 ZNF700 ZNF704 ZNF710 ZNF771 ZNF821 ZNHIT6 ZNRF3 ZP1 ZP3 ZRANB2 ZSCAN1 ZSCAN2 ZSCAN20 ZSWIM4 ZSWIM5 ZYG11A ZZZ3

Study: PMID:27219007
